Depressed nasal tip
Homo sapiens, Human Phenotype Ontology gene annotations

Decreased distance from the nasal tip to the nasal base.

Identifier: HP:0000437
Synonyms: Caved in nasal tip; Depressed tip of nose; Flat nasal tip; Flat tip of nose; Flattened nasal tip; Nasal tip, depressed
Parent terms: is a Abnormal nasal tip morphology

Genes with this phenotype in their diseases (29):
- SPTBN1 (spectrin beta, non-erythrocytic 1): developmental delay, impaired speech, and behavioral abnormalities (OMIM:619475, 1/29)
- UBAP2L (ubiquitin associated protein 2 like): neurodevelopmental disorder with impaired language, behavioral abnormalities, and dysmorphic facies (OMIM:620494, 2/2)
- TP63 (tumor protein p63): ectrodactyly, ectodermal dysplasia, and cleft lip-palate syndrome 3 (OMIM:604292)
- TGIF1 (TGFB induced factor homeobox 1): holoprosencephaly 4 (OMIM:142946, 1/1)
- TBX2 (T-box transcription factor 2): vertebral anomalies and variable endocrine and T-cell dysfunction (OMIM:618223, 1/4)
- POGZ (pogo transposable element derived with ZNF domain): intellectual disability-microcephaly-strabismus-behavioral abnormalities syndrome (OMIM:616364, 4/5)
- PRIM1 (DNA primase subunit 1): primordial dwarfism-immunodeficiency-lipodystrophy syndrome (OMIM:620005, 1/5)
- PHF21A (PHD finger protein 21A): Potocki-Shaffer syndrome (ORPHA:52022, very frequent)
- MYCN (MYCN proto-oncogene, bHLH transcription factor): Feingold syndrome type 1 (OMIM:164280)
- TAF1 (TATA-box binding protein associated factor 1): intellectual developmental disorder, X-linked, syndromic 33 (OMIM:300966)
- FANCL (FA complementation group L): Fanconi anemia complementation group L (OMIM:614083, 1/3)
- RBSN (rabenosyn, RAB effector): congenital myelofibrosis with anemia, neutropenia, developmental delay, and ocular abnormalities (OMIM:620939, 1/3)
- NAA10 (N-alpha-acetyltransferase 10, NatA catalytic subunit): Ogden syndrome (OMIM:300855, 1/8)
- ZEB2 (zinc finger E-box binding homeobox 2): Mowat-Wilson syndrome due to monosomy 2q22 (ORPHA:261537, frequent); Mowat-Wilson syndrome due to a ZEB2 point mutation (ORPHA:261552, frequent)
- KDM6A (lysine demethylase 6A): Kabuki syndrome 2 (OMIM:300867, 3/4); Kabuki syndrome (ORPHA:2322, frequent); Kabuki syndrome 1 (OMIM:147920, 38/49)
- EIF2S3 (eukaryotic translation initiation factor 2 subunit gamma): MEHMO syndrome (OMIM:300148)
- COLEC11 (collectin subfamily member 11): 3MC syndrome 2 (OMIM:265050)
- ACTG1 (actin gamma 1): Baraitser-Winter cerebrofrontofacial syndrome (ORPHA:2995, very frequent)
- KMT2A (lysine methyltransferase 2A): Wiedemann-Steiner syndrome (OMIM:605130, 4/5)
- EXOC2 (exocyst complex component 2): neurodevelopmental disorder with dysmorphic facies and cerebellar hypoplasia (OMIM:619306, 2/3)
- ALX4 (ALX homeobox 4): frontonasal dysplasia with alopecia and genital anomaly (OMIM:613451, 1/2); Potocki-Shaffer syndrome (ORPHA:52022, very frequent)
- EPG5 (ectopic P-granules 5 autophagy tethering factor): Vici syndrome (ORPHA:1493, frequent)
- ACTB (actin beta): Baraitser-Winter cerebrofrontofacial syndrome (ORPHA:2995, very frequent)
- CILK1 (ciliogenesis associated kinase 1): endocrine-cerebro-osteodysplasia syndrome (OMIM:612651)
- FLNA (filamin A): Terminal osseous dysplasia-pigmentary defects syndrome (ORPHA:88630, occasional); terminal osseous dysplasia-pigmentary defects syndrome (OMIM:300244, 2/6)
- MUSK (muscle associated receptor tyrosine kinase): fetal akinesia deformation sequence 1 (OMIM:208150)
- KMT2D (lysine methyltransferase 2D): Kabuki syndrome (ORPHA:2322, frequent); Kabuki syndrome 1 (OMIM:147920, 38/49)
- EXT2 (exostosin glycosyltransferase 2): Potocki-Shaffer syndrome (ORPHA:52022, very frequent)
- PTCH1 (patched 1): holoprosencephaly 7 (OMIM:610828, occasional)
